Transcription factor: ZNF232 (zinc finger protein 232)
Species: Homo sapiens
Database: ChEA3 tissue library, breast
Content: genes co-expressed with the factor in samples of this tissue

Co-expressed genes (300):
RIOK1, CCDC34, SNRPB2, MRPS31, RPF2, PWP1, EIF2S2, CENPS, TTC1, DSN1, ING2, UQCC2, DKC1, CWC15, ADSL, SNRNP27, PAK1IP1, RPP40, MRPS9, MRPL17, MRPL14, METAP2, DDX46, RP9P, EEF1E1,
NDUFAF2, SS18L2, TBCA, RBM34, CHCHD1, EME1, ATP6V1E2, TIMM8B, SPDL1, ACYP1, KGD4, CISD1, UQCR10, CKLF, GRPEL1, NUDT5, GTF2F2, IFTAP, RPL36AL, TIMM10, PIN4, SNRPG, TRIT1, TMEM258, CLSPN,
CCDC25, ECE2, RBIS, CWC22, TTF1, MRPL33, CFDP1, MRPL16, MED31, SFXN4, UPF3B, POMP, PTTG1, UQCC6, MRPL51, LTV1, MALSU1, CENPW, UQCC5, FDX2, WBP4, EIF5B, TMEM223, DERL2, EXOSC9,
CCDC43, TMEM11, TEX30, TIMM8A, ZC3HC1, EXOSC3, MEA1, TOMM5, LYAR, HTRA2, SNRPD1, NOL7, SLIRP, EXOSC8, GPATCH4, ELP5, NUFIP1, AIMP1, VPS29, CNIH4, POLR1H, CRIPT, MRTO4, NELFE, STOML2,
CSNK2B, SLU7, EXOSC1, HPF1, MRGBP, MRPL11, UBE2L3, UQCRQ, GEMIN7, MESD, THAP3, TRMT10C, SNRPF, TIMM22, CWC27, PIMREG, EIF3J, MRPL50, COX6B1, NDUFS5, UQCRB, NAA35, ACTR5, RTRAF, BCCIP,
CORT, SLC25A11, POC1A, RPL26L1, CBX3, CATSPERH, CDKN3, COX5B, BEX5, NUDCD2, RP9, GTSE1, GPANK1, CDC26, RP11-673C5.1, RPL31, BIRC5, NIP7, TMEM126A, RPL34, KIF15, TMA7, SREK1IP1, JAGN1, MPHOSPH6,
FARSB, TOMM7, UBE2T, CHCHD4, DEK, MRPS22, MRPS18C, ATOX1, FRG1, CACYBP, POLR3GL, C1orf53, ANAPC11, LSM3, ATP5MK, SKA3, DNAJC8, MRPS7, RPA3, SNRPD3, MED7, LSMEM2, MRPL47, FGFBP3, PDRG1,
RPP30, APTX, EBNA1BP2, TCEAL9, RBMX2, RPL37A, BRD7, RPS26, RNASEH1, RFC4, NDUFB3, RAD51AP1, LSM2, DHFR, GADD45GIP1, PTGDR2, APEX2, ITGAE, CHAF1A, NDUFA2, HIKESHI, ESF1, TXNDC17, NOP10, CKS1B,
HSPE1, PALS2, EEF1AKMT1, PSMA2, GPN1, MRM3, PSMA7, MRPL40, POLR2J, TIMM9, MRPL46, CSTF3, GLMN, HMGB1P3, POLD3, SARNP, UQCC3, CCDC167, PTRHD1, MRPL22, RPF1, PET117, COX7C, MOCS2, NR2C2AP,
CKAP2L, METTL23, TMEM18, C6orf58, RPIA, NUP88, TIMCC, NKAPD1, MOSMO, OR7E38P, FEN1, LENG1, NDUFA1, PUS3, PGBD1, RP11-324H7.1, LARP7, PLP2, MRPS17, MRPL48, GLOD4, YEATS4, PSMG1, GABARAP, SEM1,
SAAL1, INTS13, RWDD1, GTF2E2, MRPL52, MRPL39, RPL14, SNRPE, RPUSD2, ZNF502, SMIM20, PRPF18, MIS18A, RPSAP52, COX7A2, MRPS14, SSBP1, PAFAH1B2, PTS, STK16, MAD2L1, POLR2L, INTS12, RFC2, PSMD7,
LCMT2, MCAT, MRPL13, PHF23, ATG4C, EBAG9, DDX27, PSMB1, TOMM6, FRG1BP, NDUFA8, PPP2R3C, PINX1, TIMM17A, DARS1, ENY2, SYF2, CKS2, RPL38, SNX24, CCDC59, MRPL21, ATP5MJ, RANBP1, RAB13
